glycogen storage disease type 1 due to SLC37A4 mutation
Homo sapiens, GenCC gene-disease validity submissions

Identifier: MONDO:0023258

Genes (1):
- SLC37A4 (solute carrier family 37 member 4): definitive (autosomal recessive, Myriad Women's Health)
